GO term: regulation of lymphocyte chemotaxis
Species: Macaca mulatta
Database: Gene Ontology annotations
Description: Any process that modulates the frequency, rate or extent of lymphocyte chemotaxis.
Identifier: GO:1901623
Parent terms: is a regulation of leukocyte chemotaxis; is a regulation of lymphocyte migration
Regulates: regulates lymphocyte chemotaxis
Child terms with annotated genes: regulation of T cell chemotaxis (10); positive regulation of lymphocyte chemotaxis (12); negative regulation of lymphocyte chemotaxis (2); regulation of natural killer cell chemotaxis (4); regulation of B cell chemotaxis (1)
Aspect: biological process
Evidence codes: IEA electronic annotation

Genes annotated directly (1):
- SLC8B1 (solute carrier family 8 member B1): involved in, IEA

Further genes annotated to more specific terms (15):
- ADAM10 (ADAM metallopeptidase domain 10)
- ADAM17 (ADAM metallopeptidase domain 17)
- CCL3 (chemokine (C-C motif) ligand 3)
- CCL5 (C-C motif chemokine ligand 5)
- CCL7 (C-C motif chemokine ligand 7)
- CCR2 (C-C motif chemokine receptor 2)
- CXCL10 (C-X-C motif chemokine ligand 10)
- CXCL13 (C-X-C motif chemokine ligand 13)
- KLRK1 (killer cell lectin like receptor K1)
- OXSR1 (oxidative stress responsive kinase 1)
- PADI2 (peptidyl arginine deiminase 2)
- PTK2B (protein tyrosine kinase 2 beta)
- STK39 (serine/threonine kinase 39)
- WNK1 (WNK lysine deficient protein kinase 1)
- WNT5A (Wnt family member 5A)
